# gamma-secretase complex

Organism: Homo sapiens
Source: miEAA, miRPathDB GO Cellular component mature

microRNAs (2):
- hsa-miR-3158-5p
- hsa-miR-7854-3p
